Organism: Rattus norvegicus
Source: miEAA, GO Annotations indirect mature

microRNAs (1):
rno-miR-1-3p

microRNA set: glutamate-cysteine ligase complex (GO:0017109)
